GO term: protein-malonyllysine demalonylase activity
Species: Aspergillus nidulans FGSC A4
Database: Gene Ontology annotations
Description: Catalysis of the reaction: N(6)-malonyl-L-lysyl-[protein] + NAD+ + H2O = 2''-O-malonyl-ADP-D-ribose + nicotinamide + L-lysyl-[protein].
Identifier: GO:0036054
Synonyms: peptidyl-malonyllysine demalonylase activity; protein lysine demalonylation activity; protein malonyl lysine demalonylation activity
Parent terms: is a hydrolase activity, acting on carbon-nitrogen (but not peptide) bonds, in linear amides; is a catalytic activity, acting on a protein
Aspect: molecular function
Evidence codes: IBA biological aspect of ancestor; IEA electronic annotation

Genes annotated directly (1):
- ANIA_01782 (SIR2 family NAD-dependent protein deacylase): enables, IBA; IEA
